Organism: Aspergillus nidulans FGSC A4
Source: Gene Ontology annotations
Aspect: cellular component
Evidence codes: IEA electronic annotation

Genes annotated directly (1):
- AN10449: is active in, IEA

Further genes annotated to more specific terms (2):
- aof2 (putative lysine-specific histone demethylase Aof2)
- hdaA (histone deacetylase HDA1)

GO term: chromosome, subtelomeric region
A region of the chromosome, adjacent to the telomere (on the centromeric side) that contains repetitive DNA and sometimes genes. This region is usually heterochromatin.
Identifier: GO:0099115
Synonyms: subtelomere
Parent terms: is a chromosome, telomeric region
Child terms with annotated genes: subtelomeric heterochromatin (2)
